# ZBTB8B (zinc finger and BTB domain containing 8B)

Organism: Homo sapiens
Source: ChEA3 tissue library, brain
Content: genes co-expressed with the factor in samples of this tissue

Co-expressed genes (300):
SLFN12L, KCNK6, IKZF3, KLRD1, HNRNPA1P54, RP11-307A17.2, TRIM72, TRIM73, ZC3H11D, CHST12, TNFRSF9, TCAF2, TMEM236, ZNF793, TOGARAM2, CFAP69, PDE6A, REXO1L1P, KIR3DX1, HCAR1, GALR1, HELB, CA5A, HTN1, OLA1P3,
TMEM212, NIBAN3, RDH16, SAG, KYNU, NCMAP, KCNE4, IYD, GGT6, SPN, ZNF26, SEC14L6, TCF23, LINC02898, CCDC122, CYP3A5, LRRC74B, SLC35A3, C4orf36, CTCFL, FBXO48, SACK1F, MYLK3, RP11-10O17.1, RP5-1000K24.2,
ARHGAP15, CYP1A2, WTIP, SPTLC3, SPATA6L, ADGRF1, PARP15, CYSLTR1, ANKLE1, RASEF, USHBP1, C5AR2, ACSM2A, AC156455.2, RP1-76C18.1, AKR1B15, F2RL3, DENND2C, TPH2, SLC9A4, SCIN, PRRG4, C4BPB, RP11-153M7.3, ZNF891,
NXNL2, EYS, TMEM154, CYP4F8, GLB1L3, SH2D3A, HSD17B2, NUGGC, LDHAL6CP, C2CD3, PKD1L2, ZNF471, SHISAL2A, PTGIR, PCDHA4, CRX, ASB3, ZNF556, PCDHB1, POTEC, ZBTB8A, AMD1P4, ALPK1, EFCAB3, RP11-15G8.1,
POU2AF1, GADL1, WDPCP, SLC25A45, CNKSR3, MDM4, C2orf81, MTO1, FCAR, TRAPPC3L, DELEC1, GABPB2, TMEM182, PGBD4, NANOG, RP11-286N22.8, MARVELD3, ADH4, ZNF554, KLRK1, ZNF506, SERPINA10, GSTO2, UGT2A1, KCNA7,
MRPS17P1, GBP4, ZNF713, CLN5, CLN3, CA5B, UGT1A1, TNRC6B, ACOT11, MPV17L, CTC-281F24.3, NLRP12, RP11-749H20.3, ATP8B3, TMEM105, TSLIG3C, CSPG4P12, SLC30A2, SULT1B1, HTRA4, RP1-296G17.3, METTL21A, OPHN1, RP11-386I23.1, AL023806.1,
FAM110D, FRK, PIGR, CCDC150, ZNF665, LRRC57, CASP14, CYB5R5, TRA2A, NPFFR1, CCDC125, ADAMTSL3, ZNF969P, AC008072.1, TRIM38, RPS6KA5, CFAP251, GYG2P1, ORC6, GCNT3, RNF125, WHAMMP3, ZNF383, AP002962.1, HLA-DQA1,
DAAM1, CASP10, TSPAN10, MARCKSL1P2, SRGAP1, HAMP, LCLAT1, TBC1D32, SFXN2, FAM228B, ZNF716, RP11-455G16.1, IL12RB1, ANKS4B, POLR2J3, MCOLN3, ATP10B, HTN3, INTU, GSG1, CCDC38, RP11-484L7.2, C1orf167, ASTN2, ZNF814,
RP11-536C10.3, AP003068.18, XPNPEP3, SLC22A25, KCNJ5, FBXO15, ANKRD10, ZNF774, ADGRE2, GUSBP3, CRACR2A, ZNF101, ZNF431, ACSM2B, KLF8, OTUD6A, FCRL5, RILPL2, CFAP54, GCSAML, ZNF562, FOXL2NB, SHISA9, SULT2A1, EPPIN,
FAM221A, FCN1, TIGD1, RP11-551L14.4, ACKR2, FMO5, MMS22L, SFT2D2, C6orf132, TLCD2, VWA5B1, TOR1AIP2, PTBP2, ZNF121, ZNF70, CCL28, FAM241A, MEIOC, SLC7A9, HERC2P8, TMPRSS4, AC073065.3, YWHAQP5, ANKRD36C, C16orf54,
ZNF587, CIROZ, CABP4, CTD-2206N4.4, CPN2, INTS6, REL, RP11-124L9.2, ZNF785, C15orf40, AICDA, FCRL2, RP11-568K15.1, PDE4C, CTD-2554C21.2, PLIN5, CEP43, HPSE, GIPR, TMEM78, TECRL, HERC2P5, PSMD10P2, MZB1, SLC5A1,
MIPOL1, MTRFR, ZNF835, ZNF557, ZNF66, DYNAP, FRG1HP, PCDHA9, CTD-2311M21.2, NOPCHAP1, PROM2, ZNF674, ZC3H12D, MEFV, XAF1, USP8, MORC4, RP11-484L7.1, OR7D2, KIAA2012, CCDC200, NECTIN4, TPTEP1, ABCA9, SLC25A16
